MP_INCREASED_ANTI_HISTONE_ANTIBODY_LEVEL
Mus musculus, MSigDB 2026.2.Mm, Mammalian Phenotype Ontology

elevated level of antibodies to histones present in the sera

Exact source: MP:0004796

Members (11):
Bcl2l11 C1qa Cdkn1a Dnase1 Dtx1 Fas Gadd45a Ikzf3 Ro60 Scarf1 Traf3ip2
